Gene list: PMC5342763-oncotarget-07-75585-s002.xlsx-Pattern 1 Up-Up-Supplementary File 1 Expression Patterns Of Clustered Genes In LNCaP Cells -DHT And LNCaP-Abl Cells
Species: Homo sapiens
Database: Enrichr library Rummagene signatures
Study: PMC5342763
Set type: gene sets mined from supplementary tables of open-access papers
Resource: https://rummagene.com/

Labelled up (211):
ABLIM2, ACKR3, ADAMTS1, ADD2, ADGRL3, ADRA2A, AIDA, AKR1C1, AKR1C2, AKR1C3, AKR1C4, AMACR, AMIGO2, ANKRD31, ANKS1B, ANO4, ANTXR2, ARHGEF40, ATG3, AUTS2, BARD1, BFSP1, BMX, BRDT, CA13,
CACNB2, CADPS, CCDC14, CCDC146, CCDC80, CCDC85A, CCNG2, CCNO, CD200, CDHR1, CDK14, CDKL5, CHMP1B, CIB2, CLDND2, CLU, CNGA1, CNIH3, COL27A1, COLEC12, CRACDL, CYP39A1, DAB1, DACH1, DENND1B,
DHRS13, DNAH8, DNAI4, DNTT, DSE, EBF1, EFHC2, ELAPOR1, ENPP4, EPHX4, EPS8, ERAP1, F3, FAM81B, FCGR2A, FCHSD2, FOXN3, FRMD3, FSTL1, GALNT3, GATA2, GBP1, GBP2, GBP3, GCG,
GPC6, GPER1, GRB10, GRK5, GSAP, HECTD2, HHAT, HIBADH, HOXA10, HOXA13, HS3ST3B1, ID1, ID3, ID4, IGFBP3, IKZF2, IL1RAP, IL1RN, IPCEF1, JAKMIP1, KALRN, KCNU1, KHDRBS3, KIAA0513, KLB,
KLHL1, KLRG1, LOXL2, LTN1, LYPD6, LYPD6B, MAP3K13, MAPK10, MARVELD2, MATN2, MCTP1, MECOM, MED12L, MID1, MRTFB, MSRB3, MYLK, NAB1, NAPEPLD, NDP, NDUFAF4, NEDD9, NEK1, NIPSNAP3A, NIPSNAP3B,
NKX3-2, NOL4L, NOVA1, NPTN, OCLN, OPRK1, OPRL1, P3H2, PCDH11X, PCDH11Y, PCED1B, PDE4D, PDE4DIP, PECAM1, PIK3CD, PIWIL4, PLCH1, PLD1, PMP22, POPDC1, PPFIA2, RGS5, RIMS1, RLN1, RLN2,
RNF182, ROR2, RTN4RL1, SANBR, SDC2, SELENBP1, SERPINH1, SERPINI1, SESN1, SH3RF1, SHISA6, SKAP2, SLC35F3, SLC38A9, SLC40A1, SLC44A1, SLC44A3, SLC6A4, SLC7A7, SLC9B1, SMIM3, SOBP, SPATA45, SPECC1, SPINK2,
STAU2, STMN2, SUSD4, SVIP, SYNE1, SYNGR3, SYT1, SYTL2, TENT5C, TESK2, TGFBR3, TLL1, TMEM144, TMEM229B, TMEM35A, TMEM38B, TMSB4X, TPBG, TSHZ3, TSPAN5, TSPAN8, TYRP1, UGT2B10, UGT2B11, UGT2B15,
UGT2B17, UGT2B28, UGT2B4, UGT2B7, VAV3, WDR49, WDR72, ZBTB20, ZBTB46, ZMAT1, ZSWIM5
